Set: nucleus sagulum, superficial part
Species: Mus musculus (genes given as human orthologs)
Database: Harmonizome dataset Allen Brain Atlas Adult Mouse Brain Tissue Gene Expression Profiles
Set type: tissue
Association: gene-tissue associations by differential expression of gene across tissues
Measurement: gene expression by in situ hybridization

High expression (818):
CSF2RA, CIP2A, PMS2, CSRP3, CFAP184, KCTD19, TMEM64, CEP128, C12orf56, SPIC, CD93, BCLAF3, C4orf36, OPTC, GNAT1, SLC47A1, HAS3, ADAM30, RPE65, ZIC3, FABP4, C6orf118, BMP2, ZNF473, WDR44,
LIPK, CYB5R2, COL1A1, BMP5, SPECC1, ZBTB44, POLRMT, DKK1, ATP2B3, MMP10, LTBP4, MAD2L1BP, PRKAG3, RNASE10, SHBG, MRC2, ZNF566, CASP4, NCF4, POLR2H, EIF2B1, GAREM2, EFNA2, MMP21, ZNF397,
PLAT, SLC34A2, GPR15, MAD2L1, SLC6A12, LRRC25, MYL2, KIF22, H2BC18, TBPL2, USP18, ZFP28, MAP3K6, TXNDC2, C1orf185, CKMT2, PIGN, CARD11, MROH9, GATA4, FXN, KNL1, NPHS2, IQCF5, CSE1L,
ADAM20, SLC6A20, P3H2, FAM151B, SH3BP2, GULP1, GOLT1A, RNF111, SUN5, SLC16A9, ADGRE5, ATP13A5, MOCS3, FBXW10, CD14, SLC26A11, NID1, CAD, NR6A1, CCDC121, IER5L, IL2RA, PLD4, C1orf50, MAP7D3,
MCMDC2, RHCG, HTRA3, TM9SF2, AASDH, WNT5A, PIK3C2G, MYO1F, C19orf38, SPAST, ZNF627, SLC16A7, LRRIQ3, C16orf95, LAMC1, OR13D1, GALE, RNF207, PRR16, CATSPERG, THEM5, LY6G6D, ARSI, FOXD1, PSME2,
SLC30A8, HUS1, MYSM1, PDXP, TCHHL1, NOS3, SMC2, GSAP, C7, ADAD1, OR1M1, MIEF2, IFNA4, SERPINH1, CLPB, CENPU, RMP64, FCGRT, CECR2, CTRB2, COL4A6, ZNF638, BRPF3, FAM221A, GARIN1B,
ANKRD53, RAB33A, CCDC51, EFCAB9, C1QTNF2, ADGRD1, OR4K2, TXLNG, METTL6, RAD21, SCX, POU4F2, ZC3HAV1, FAM89A, STK35, TSTD1, CSF3R, TNFSF4, ZDHHC16, UBE2L6, CFAP119, CA1, RHOH, EPG5, BTNL9,
PARP10, SLC38A11, PALLD, ZNRF2, KLHL42, NEK2, CFAP74, LRRC19, YTHDF3, CAVIN1, ST8SIA6, ADAMTSL1, MXRA8, SLC25A43, KITLG, CCDC125, XCR1, NAGPA, TAAR9, AIRIM, COMMD7, RBM39, LAPTM4A, CLPSL2, ITIH2,
TRAM1, AP1S2, ABRAXAS1, PRSS58, TMEM260, RPS27L, CPED1, TRIM65, PTPRN2, UBAC1, VSIG1, MCAT, LIMS1, ARMC12, EGFL6, MMP27, CD37, CCDC158, TMEM240, SP110, FN1, TSPAN8, LRMDA, CAPN13, HPSE,
ZNF48, NUDT2, GPR65, MAGEE2, TTC5, HECA, EDNRA, ARPC5L, ADGRG6, TSSK2, PTPRC, C3AR1, SLC12A3, KRT71, ITPRID1, FABP12, CD48, SLC6A13, SOWAHD, SETD4, GLI3, C1orf146, NEMP2, LYRM1, PSMG3,
CORO6, PDCL, CPB2, PEDS1, VAMP7, HAAO, TMEM69, POU4F3, VSIG4, MAT1A, RPP25, CHRNE, GLDN, ACSBG1, DHTKD1, WDFY2, PNPLA3, KRT15, TOMM40L, PTH, UPP1, ASTL, SFTPD, CAPS2, GNA12,
SP6, CENPI, RP2, SLC19A1, HK3, MRRF, MRPL46, SLMAP, KRT39, WBP2NL, KIF4A, CATSPERB, APOH, ANXA1, GASK1B, PARP14, TMEM45B, MLPH, PUS10, UVSSA, PTPN21, MON1A, THAP7, ACAP1, HEPACAM,
SACK1C, CCDC14, RELA, ALDH7A1, C15orf61, MYADML2, ESAM, TBX4, PNMA3, NAT8, SGF29, TAS2R31, COL5A1, HEATR5A, TLL1, CST5, TRIM6-TRIM34, ABCA1, KLHDC7A, RO60, RIPOR3, TSGA10IP, CST6, SLC2A4, IGFBP2,
PRX, GGT7, EYA2, RAB21, IL24, TNFRSF1A, RNASE12, IL18R1, TACC3, FAM3B, NINL, COX17, PLCB2, BRCC3, PIPOX, NXNL2, S100A6, CTSF, COXFA4L3, PTPRM, BST1, FTH1, EN2, FMN1, P2RX1,
OTUD6A, DCAF6, ZSWIM4, GPR141, ARL9, GPR137C, MYF6, ING5, ATP1A2, IRX4, EGFL7, TUFT1, NRL, CFH, XRCC4, SPINT1, DECR1, EPB41L4B, ZNF778, CPA4, SLC39A8, PFKFB1, EYA1, JHY, NID2,
CHP2, NQO2, ZNF471, PRF1, SEMA7A, PCDHGB3, CES4A, DMRTB1, RRP1B, PTPRB, RARG, CNNM3, ALPI, PHACTR3, AMZ1, ITGB7, LHPP, CLDN17, NIM1K, MLLT10, EPYC, PIWIL4, HOXD4, AMN, CES3,
LINS1, CLDN5, TMCO5A, RPP40, METRN, ZNF426, ACKR4, AEBP1, DRC5, DHX35, NUP37, SEMA3F, SMCO2, PLAG1, GRAP, THRAP3, COL13A1, GPX5, SUPT5H, PRM3, GREB1, PLXDC1, ZNF526, ASRGL1, CHST6,
TCF19, PARP12, MCOLN2, DENND1C, RAD9A, ERRFI1, FREY1, VGLL1, EDEM3, FHIP1A, SLC38A2, PGPEP1, ARHGAP5, EFEMP1, FBXL5, LRIG3, C11orf86, CNOT6, NMI, PGM5, MFNG, B3GNT5, UBE4A, POLR3GL, METTL5,
FILIP1L, TEP1, TLE3, OR51E1, PHF8, BHLHE23, LAMP2, RNF144A, STOML3, MICALL1, FGFBP3, CTSE, RRAGA, MAGT1, JMY, CA13, ARHGAP28, DRC11, NRXN1, NEUROG2, PHF10, MRPL16, DSG1, PP2D1, ANKRD22,
ZNF174, RLIG1, APPL2, SMPDL3B, PABPC1L, EFCAB7, SPTA1, PLEKHH2, SLC1A3, MYO6, TIMP4, TUBD1, ASTN2, PES1, ARG2, ODF2, GOLT1B, ALDH1A2, ARHGEF39, SPEM2, ITM2A, ATP1B2, CEP76, PHAF1, EPHB1,
ATP2C2, CASQ2, CNTN6, SLC16A11, LAMC2, ITGB3BP, TGFB1I1, MICB, MYO1H, GSTCD, RPS6KA1, MMUT, LRRC39, BNC2, HEATR5B, MPPED2, GRID2, TAGLN2, CXCR5, RAI2, BTN2A2, HSPBAP1, SPATA22, LGI4, MBD3L1,
FGF7, COLEC12, TMEM212, CLBA1, ADAMTSL5, SLC43A1, SLC25A20, USH1C, NT5C1B, PRDM11, ARHGAP31, LOC100507656, CA9, SUN3, WNT5B, RDH11, ZFP36, RASAL3, DUSP10, LHX1, GDF10, MAMDC2, C12orf42, NCAPH, TNFSF15,
GNG13, POLD1, MIPOL1, PDE5A, LDLRAP1, KCNMB2, ZC3H7B, GK5, OR51A7, GSTM5, NRARP, FOXH1, GRN, KCNC1, FAM107B, SLC4A4, SCYL3, SLC16A1, CNR1, ATN1, CABP5, KHNYN, OOSP2, DGKK, MBOAT1,
LARP7, HOXC9, DCX, PTPRR, NEUROD1, DTYMK, ACTA2, CD80, MYBPC3, FAAP24, DIPK2A, PSMD6, ZSWIM3, DUS2, ZNF12, SLC6A1, SLCO5A1, PTPDC1, SOCS4, JRKL, PRDM14, KIRREL3, OXLD1, ITPRIPL2, HYAL4,
IFRD2, NRN1L, NTN1, CCN2, CFAP95, IP6K3, KIF27, EIF4A2, BMP4, PCSK6, PIP4P2, TEX13A, STX18, RCN3, OASL, GDPD1, TLR2, MGP, COL18A1, VTN, TRMT44, TERF2IP, PCP2, CERCAM, E2F1,
STAP2, MBD5, CBLN2, ACAD10, LGSN, CDC42EP4, TMPRSS11F, SLC66A1, OR2T1, CDNF, ZIC2, TBC1D22B, ZNF219, UNC5C, CEL, SYCP1, PGLYRP1, PMM2, SLCO2A1, ZNF711, SASH3, OR8I2, TAL2, SYNGR4, IGFBP6,
LEMD2, NME8, ITGA9, PLEKHO2, SLC16A3, LYG1, ACKR5, MIS18BP1, METTL16, PIEZO1, CCDC120, MAX, ACE2, ZNF667, ST3GAL2, CYTH3, GLB1, SLC9A3, SEPTIN12, RPF1, SLC46A3, CHERP, SLC7A2, CHD7, BGN,
NLRC3, ELL3, STRN3, TMEM205, TRPV2, PTGDS, CBR3, FAM91A1, RNF19B, CNN1, EDNRB, SPINT4, STK17B, STX19, TMEM140, SPATA2, ZNF169, TSPAN9, ZDHHC19, PTPN20, CITED1, BMAL1, BMP8A, MKNK2, TYW1,
NCEH1, SMO, DISP1, ORAI3, VEZF1, ACOT2, SLC25A30, LRIG1, STPG4, COMMD1, BNIP5, RSAD2, NUFIP1, USF3, VIT, RAB17, FZD1, SLC22A4, TNFSF12, BANF1, SVOPL, PFN4, AMPD1, AMOTL2, PBK,
CCNI, ANG, APOE, RECQL, PRAG1, UBE2C, PRMT2IP, APOA2, ZBTB46, PRSS46P, ARHGAP29, ZBTB39, ZNF322, RSL1D1, PTPRE, SLC67A2, DUOXA2, UNK, HCN1, ZFYVE21, C1RL, SYNDIG1, B3GALNT2, SAXO6, PIM1,
ZNF317, GIT2, TAS2R39, KRT27, OTUD6B, TMEM17, MMP20, HBEGF, CUTC, DPY19L4, PLA2G4D, CD300A, CSHL1, PRSS57, LXN, TJP2, MAGEB5, OR5AR1, PABPC5, CENPE, SSC5D, ATP2A3, BLOC1S4, THNSL1, SNRK,
DTL, SLC20A2, SHROOM4, CNGB3, ARK2N, GALNT13, SNED1, LDOC1, ZNF296, MATN4, CYB561A3, REG1B, TBX22, ATPSCKMT, MAN2A2, CXCR2, NUMB, MYOC, OR1L6, FAR2, VPS13B, SYBU, CHN2, SLC27A1, MNAT1,
POU2F1, TRIM60, SLC13A4, SLC45A4, BCO1, HNRNPM, TRMT13, LCAT, UCP1, C3orf62, CDK2AP2, RASA3, PAQR6, TREH, PIGG, INVS, CFP, ACTL9

Low expression (691):
ARPC5 TLR1 GPR61 PTRH2 XIRP2 C10orf62 SFT2D2 GPR6 OR4C45 LRRC14 DLGAP5 ZNF488 GSTM1 CETN3 TEX46 BMP1 IFIT1 NOS2 ASB14 YBX1 GPRIN2 FAM53A MYCL CASS4 MACO1
PALB2 TARM1 FANK1 WDR46 EBPL XRN1 MOSPD1 CLEC4D MCTS1 DLGAP3 CETN2 BPIFB1 MRGPRX2 OR51I1 LHFPL1 GSX2 DNAJC21 ALKBH8 TSSK4 PYROXD2 LAT2 ZBTB21 TMEM39B C22orf23 RIOK1
BBS7 GALNT7 HMGXB3 RIOX2 MRPS23 HOXA2 GHRL SPCS2 DNAH9 PATZ1 TMC4 PRSS50 FANCD2OS UTS2R PSAPL1 PRAP1 FOXD4 CPSF4 PIRT ZHX1 SDK2 EFCAB11 FOXF1 AKR1B10 HARS2
ANKS3 GAS2L1 GPR75 TM7SF2 SLC5A8 TSC2 LMO7 THADA TEX36 NHS REG1A LGALS12 FABP3 ADAMTS6 CNTN1 KRT84 TYRP1 LSM3 CD5L TPP2 MAPK1IP1L HM13 CLCA2 KPRP TBX6
ODAD3 CRPPA DND1 XCL1 BRME1 GABPA OSGIN1 ABCB4 SLC35D2 CTSS MTBP ANAPC13 MAGOHB CDA MTNAP1 TGFBR1 ALG6 GIMAP8 NAGK YES1 KLHL15 EFHC1 ICAM1 IGSF1 HAUS1
MANSC4 CEP89 VWA5A RNF223 ERAP1 FGF3 SPAG6 CASC3 AXIN2 MSH2 CPT1A BCL2L12 SRBD1 GEN1 GNG10 MAGEB1 PPCDC LILRB3 PON3 PDIA2 MVK TLCD2 ACVR1 IL6R MNX1
HAPSTR1 CPLANE2 TPH2 GSPT2 SNTG2 ITGAM CACNA2D4 PODNL1 DACH2 TNFRSF8 PGLYRP3 IZUMO1R DNAL1 EOMES CD300LG ATG16L2 GTF3C5 HSD17B10 STAT2 MORC2 ATP9B PCGF6 FGF4 TMEM247 CDC73
POC1A EIF4EBP3 SMIM23 OBSCN COMMD10 BRS3 NMB KNG1 CYB561D1 TRMT11 GFRAL BCL3 CACNG4 EAF2 USP53 CA12 GTF3A OCRL ALDH1A3 TONSL TNN CLDN7 NIPSNAP3A SRD5A3 DDX3Y
PPP1R3A ZC2HC1A ZC2HC1B UFSP1 ABHD17C ATOH8 SHISA2 ZFP3 MYO5B TTLL9 WDR72 MYCBPAP ENTREP1 FADS3 SLC25A31 INSL6 METTL23 FANCI LSS SPG11 TFR2 TGM5 DRAM1 ELOVL7 COQ7
APCS SPN TIPIN CWC15 MAP9 GRHL1 PLIN1 OOEP SNAPC2 CCR5 LPAR3 SPATA13 OR13C8 SPATA31G1 SHOC1 DPH7 TEAD4 EFL1 DCT ME2 FHAD1 ASB7 IL2RG DCAF10 RIDA
TLX2 BCKDK LIPT1 UFL1 PIGF BRCA2 AR AUNIP CEP70 SLC30A5 DYDC1 MRPS33 MFSD2B HOXD8 ARPC1A ZDHHC22 ULBP1 EGF TMED3 SAT2 ANKRD61 SPACA9 TXNRD2 PTGS1 POC1B
KLK7 GIMAP4 IRGC LYPD4 MUSK CHMP1B SLC10A1 BACE2 COQ8B AKAP13 FAM217B HOXB3 MAMSTR ZNF879 EMD ZNF202 PLAUR RNF186 CNOT1 EMC6 F13A1 CHIC2 CCDC89 PARD3 OR4M1
SPACA4 KRT82 LRRC8D MIS12 EEF1E1 CYTH2 MOB3A TMEM273 RDH12 C19orf67 ACMSD CREBZF OTOR MTX2 ADAMTS10 EPPIN MMRN1 CDCA2 MRM2 PARN ACBD7 ATG9B FAM124A VPS4A NANOG
PLAC8 COG3 NUP210 CLDN2 HEBP2 TAAR6 SYNE4 MCM7 INIP SLC68A1 PKP4 CDC42BPG MB BBS10 PRPF40B PDE4B UNG TEX44 MCM4 ENY2 TEFM SYNJ2BP SLC22A3 OPN1LW AKNAD1
FMNL3 PKN2 TRIP13 CSTA HAUS4 PHOX2A PRPSAP1 SLC26A8 TAF1 ZSCAN12 PUM1 EQTN TMPO CLEC4G CCDC117 TERF1 ANKRD46 OTULINL C1orf115 C20orf173 NDUFAF1 SH3KBP1 CXCL16 SZRD1 TBX20
VPS37A TRAPPC2L FOXA2 BIRC5 FBF1 GAST VIPR2 WDR47 AANAT GOLGA7 C4orf33 GPR62 BRF2 GPR4 ATRAID NANS CCDC185 HCRT BRAT1 EPHA3 RB1CC1 HEY1 ARHGAP25 TCFL5 PTS
TP53 TRAPPC3L PIERCE1 TTC24 CORO2A ACAP2 SMIM5 IL18RAP HNRNPUL2 EIF2S1 THOP1 ZDHHC21 ARMC6 SMIM20 UPF3B TMEM175 METTL1 CRH JAM2 ELF4 TOP3A PYCR2 FRAS1 COL6A6 PPM1N
DHX30 BTAF1 SLC15A4 AHSG STRC C6orf141 ACSL4 CCDC134 IRF8 CKAP2L ZNF593 RPS12 SSPOP SNX8 HTATIP2 OPRM1 NADSYN1 LRRC66 ZNF395 TRIM31 FAH AVP CENPN SYT8 SOCS3
PRG3 YTHDC1 PIK3C2A SLC35F2 ZNF579 PLAAT1 WWP2 POLDIP3 KDM4D LY6G6C BUB1B MTARC2 SLC13A1 CXorf65 ZBTB14 TLE1 IP6K2 STK11IP TMEM40 UTP18 MRPL37 TTC12 FBXL6 FADS1 PTBP2
TMEM121 RPS10 ALOX5 PAICS PPP1R2 CCNJ IFT27 IFT22 STX11 ADAM19 SUCNR1 EPS8L1 LTC4S MS4A6A WDR27 SH3RF3 C1orf53 FCF1 HYAL1 TUBGCP6 ASCC2 WT1 MTIF2 ARMC8 PDE8A
CCDC54 DEPDC7 NAALAD2 WDFY4 HOXA3 TMEM72 LRRC43 PID1 ADCY10 FBXO42 FAM229B HS3ST2 LAMP3 N4BP1 ADAMTS18 NSDHL TTC38 DENND3 POU2AF3 RAD51B SLC35F5 SRSF11 MRPS7 SPATA24 PPIL1
P2RX2 LSG1 PIGZ GLTPD2 CR2 MIER2 CXCR4 CAMSAP1 SPRTN BBOX1 ARTN NEURL2 SELENOO MAOB NXPE4 SEC24D PTGS2 SWSAP1 ZP3 ARF6 CPA5 MARF1 MYRIP ELF2 F5
SLC9A2 SYF2 NAF1 USE1 PAPLN HNF4A MYOM3 HDAC6 SMYD3 SNX9 NEURL1B PRKAB1 PLA2G6 ACRV1 TLL2 ANKFN1 RD3 RFC3 NUMBL NIN SLC1A4 TENT5A ROS1 GET4 CASTOR1
HSD17B14 RPUSD4 TMEM209 ZMYM3 LSM1 HACD4 SSR4 NIPAL3 GPR19 MEMO1 LY75 PDYN CHEK1 ZNF25 COL2A1 FDPS GATA5 RXFP2 CYP51A1 PRDM4 ONECUT2 GPAT3 SLPI XPR1 TUBGCP3
OR1S1 AIMP1 TMEM45A EME1 PHLPP2 TBXT SMG5 MRGPRG SH3BGRL3 MAN2B2 TVP23B BCR CYP1A1 ZNF846 GKN1 RNASEL SPDEF MTHFR RHBDD1 ARL6 PGBDF SART1 CEBPA F7 TAF12
EMCN MORN1 AZIN1 KIF11 VPS35 NECTIN3 SRPX STK26 IARS2 SYT4 TMEM150A RBBP6 PAG1 TADA2B AMER1 TXN2 AVIL APH1A PRRX1 SCAP DNAJC24 GABRB3 MAPK15 POU5F2 GEMIN5
UBL5 MZF1 NENF PEAK1 WFIKKN1 TSPAN32 PNLIPRP1 MRPL38 PIWIL2 GADD45B PELI1 RAD52 RAPGEF6 DCLRE1C RPL35 UTRN KRTCAP2 TECPR2 GLT6D1 DNASE1L2 GLP1R ZNF180 CCL1 ADRA2A RCOR2
ADSS2 C10orf90 ACRBP SCN4A CCDC57 ADGRG4 LIN9 MGMT DENND4A ART3 RNF121 KLHL21 PAFAH2 TNS4 CCDC32 ASXL3
